# generalized anxiety disorder

Organism: Drosophila melanogaster
Source: Alliance of Genome Resources disease annotations
Evidence codes: IEA electronic annotation

An anxiety disorder that is characterized by long-lasting anxiety that is not focused on any one object or situation.

Associated genes (4):
- 5-HT1B (5-hydroxytryptamine (serotonin) receptor 1B): implicated, CEA (P{KK115609}unspecified) PMID:27020741; CEA (P{KK112342}unspecified) PMID:27020741 | implicated via orthology, IEA based on HTR1B (Hsa)
- SerT (Serotonin transporter): implicated, CEA (P{KK108310}unspecified) PMID:27020741; CEA (SerT<16>) PMID:37355701; CEA (TI{TI}SerT<TMKO>) PMID:37355701; 1 more | implicated via orthology, IEA based on SLC6A4 (Hsa)
- 5-HT1A (5-hydroxytryptamine (serotonin) receptor 1A): implicated via orthology, IEA based on HTR1B (Hsa)
- 5-HT2A (5-hydroxytryptamine (serotonin) receptor 2A): implicated, CEA (P{KK110704}unspecified) PMID:27020741

Identifier: DOID:14320
Parent terms: is a anxiety disorder
